Set: TAF9
Organism: Saccharomyces cerevisiae
Source: YeastEnrichr library PPI Hubs BioGRID 2018
Set type: interaction partners of the named gene

Genes (111):
- TDH1 (glyceraldehyde-3-phosphate dehydrogenase (phosphorylating) TDH1)
- TAF5 (chromatin modification protein)
- GGA2 (phosphatidylinositol 4-phosphate-binding protein)
- VMA6 (H(+)-transporting V0 sector ATPase subunit d)
- CCT5 (chaperonin-containing T-complex subunit CCT5)
- SPT7 (SAGA histone acetyltransferase complex subunit SPT7)
- ELP6 (Elongator subunit ELP6)
- GAL11 (Gal11p)
- TAF6 (TATA-binding protein-associated factor TAF6)
- WHI3 (mRNA-binding protein WHI3)
- ASF1 (nucleosome assembly factor ASF1)
- IKI1 (Elongator subunit IKI1)
- CLU1 (translation initiation factor 3 subunit CLU1)
- TAF9 (chromatin modification protein)
- NAB2 (mRNA-binding protein NAB2)
- TAF10 (Taf10p)
- UBP8 (ubiquitin-specific protease UBP8)
- RPL20A (60S ribosomal protein eL20 RPL20A)
- RPP2A (ribosomal protein P2 RPP2A)
- ADA2 (chromatin-binding transcription regulator ADA2)
- TAF8 (Taf8p)
- IKI3 (Elongator subunit IKI3)
- RPP0 (60S ribosomal protein uL10 RPP0)
- GCN5 (histone acetyltransferase GCN5)
- NUP57 (FG-nucleoporin NUP57)
- SAC3 (Sac3p)
- RPS30B (40S ribosomal protein eS30 RPS30B)
- SLF1 (Slf1p)
- SEC27 (coatomer subunit beta')
- DHH1 (DExD/H-box ATP-dependent RNA helicase DHH1)
- ELP2 (Elongator subunit ELP2)
- ELP4 (Elongator subunit ELP4)
- HFI1 (Hfi1p)
- PUF3 (mRNA-binding protein PUF3)
- RPL30 (60S ribosomal protein eL30 RPL30)
- SGF73 (deubiquitination module subunit SGF73)
- SNF5 (Snf5p)
- RPL2A (60S ribosomal protein uL2 RPL2A)
- RPS9A (40S ribosomal protein uS4 RPS9A)
- HSC82 (Hsp90 family chaperone HSC82)
- HTZ1 (histone H2AZ)
- ELP3 (Elongator subunit ELP3)
- HSP26 (chaperone protein HSP26)
- SPT3 (transcriptional regulator SPT3)
- RPP1 (RNA-binding RNA processing protein RPP1)
- TAF7 (TATA-binding protein-associated factor TAF7)
- FBA1 (fructose-bisphosphate aldolase FBA1)
- SRP1 (karyopherin alpha)
- TAF11 (TATA-binding protein-associated factor TAF11)
- TAF14 (TATA-binding protein-associated factor TAF14)
- RPB2 (DNA-directed RNA polymerase II core subunit RPB2)
- PIL1 (lipid-binding protein PIL1)
- GIS2 (mRNA-binding translational activator GIS2)
- HSP60 (chaperone ATPase HSP60)
- CCR4 (CCR4-NOT core exoribonuclease subunit CCR4)
- ADE2 (phosphoribosylaminoimidazole carboxylase ADE2)
- FAA4 (long-chain fatty acid-CoA ligase FAA4)
- GCD11 (translation initiation factor eIF2 subunit gamma)
- SPT8 (SAGA complex subunit SPT8)
- NGG1 (histone acetyltransferase NGG1)
- RPL34A (60S ribosomal protein eL34 RPL34A)
- SUS1 (Sus1p)
- MPT5 (Mpt5p)
- GLN1 (glutamate--ammonia ligase)
- TAF1 (histone acetyltransferase)
- TIF6 (translation initiation factor 6)
- SGF29 (Sgf29p)
- RPL1A (60S ribosomal protein uL1 RPL1A)
- BUL1 (ubiquitin-ubiquitin ligase BUL1)
- SSB2 (Hsp70 family ATPase SSB2)
- UBA2 (E1 ubiquitin-activating protein UBA2)
- TAF4 (Taf4p)
- TAF3 (Taf3p)
- CMR1 (Cmr1p)
- TAF13 (Taf13p)
- RRN6 (Rrn6p)
- DIT1 (Dit1p)
- ACC1 (acetyl-CoA carboxylase ACC1)
- TDH2 (glyceraldehyde-3-phosphate dehydrogenase (phosphorylating) TDH2)
- RSC8 (Rsc8p)
- CHD1 (chromatin-remodeling ATPase CHD1)
- MOT1 (DNA-binding ATPase)
- SKO1 (Sko1p)
- SPT15 (TATA-binding protein)
- NUM1 (Num1p)
- MRL1 (Mrl1p)
- SGF11 (SAGA histone acetyltransferase complex subunit SGF11)
- POP1 (ribonuclease P/MRP protein subunit POP1)
- DSN1 (MIND complex subunit DSN1)
- SPT20 (Spt20p)
- KAR2 (Hsp70 family ATPase KAR2)
- HHT1 (histone H3)
- TRA1 (histone acetyltransferase TRA1)
- RPL14A (60S ribosomal protein eL14 RPL14A)
- APC1 (anaphase promoting complex subunit 1)
- YLR157C-B (gag-pol fusion protein)
- TAF2 (transcription initiation factor TFIID subunit TAF2)
- HHT2 (histone H3)
- SRO9 (Sro9p)
- BIT2 (Bit2p)
- TUB2 (beta-tubulin)
- RPL12A (60S ribosomal protein uL11 RPL12A)
- GCN4 (amino acid starvation-responsive transcription factor GCN4)
- CHC1 (clathrin heavy chain)
- UBI4 (ubiquitin)
- SPT10 (Spt10p)
- CCT8 (chaperonin-containing T-complex subunit CCT8)
- RPO21 (DNA-directed RNA polymerase II core subunit RPO21)
- TAF12 (Taf12p)
- MRC1 (chromatin-modulating protein MRC1)
- RPP2B (ribosomal protein P2 RPP2B)
